Organism: Macaca mulatta
Source: Gene Ontology annotations
Aspect: molecular function
Evidence codes: IEA electronic annotation; ISS sequence or structural similarity

Genes annotated directly (2):
- CDH17 (cadherin 17): enables, IEA; ISS
- SLC15A1 (solute carrier family 15 member 1): enables, IEA

GO term: proton-dependent oligopeptide secondary active transmembrane transporter activity
Enables the transfer of a oligopeptide from one side of a membrane to the other, up its concentration gradient. The transporter binds the solute and undergoes a series of conformational changes. Transport works equally well in either direction and is driven by proton movement.
Identifier: GO:0005427
Synonyms: proton-dependent oligopeptide transporter activity
Parent terms: is a secondary active transmembrane transporter activity
